Organism: Danio rerio
Source: Gene Ontology annotations
Aspect: biological process
Evidence codes: IMP mutant phenotype

Genes annotated directly (1):
- pmela (premelanosome protein a): acts upstream of or within, IMP PMID:37833870

GO term: regulation of melanosome organization
Any process that modulates the frequency, rate or extent of melanosome organization.
Identifier: GO:1903056
Synonyms: regulation of melanosome organisation
Parent terms: is a regulation of organelle organization
Regulates: regulates melanosome organization
